# cholestasis

Organism: Homo sapiens
Source: Rat Genome Database disease ontology annotations
Evidence codes: EXP inferred from experiment; IAGP association of genotype and phenotype; IEP expression pattern; ISO sequence orthology; ISS sequence or structural similarity

A bile duct disease that is characterized by where bile cannot flow from the liver to the duodenum.

Genes annotated directly (185):
- ABCB11: EXP from CTD PMID:11179459; IAGP from ClinVar PMID:25741868; ISO PMID:12702498; 1 more | susceptibility, ISO PMID:27593105 | treatment, ISO PMID:27090119
- ABCB4: IAGP from ClinVar PMID:25741868; IAGP PMID:26324191; ISO PMID:11680581; 1 more
- ABCC2: EXP from CTD PMID:10869290; ISO PMID:12702498; ISO PMID:15057744; 2 more | disease progression, IEP PMID:15057744 | treatment, ISO PMID:27090119
- ABCC3: EXP from CTD PMID:22461449; ISO PMID:18096675; ISO PMID:23486593
- ABCC4: ISO PMID:15030973 | treatment, ISO PMID:30223280
- ABCG5: ISO PMID:16764892
- ABCG8: ISO PMID:16764892
- ACE: ISO PMID:30458228
- ADAMTS13: ISO PMID:19652891
- ADH5: ISO PMID:19806079
- AGT: EXP from CTD PMID:27989131
- ALAS2: IAGP from ClinVar
- ALB: IEP PMID:6431134
- ALDH1B1: EXP from CTD PMID:27989131
- ALDH1L1 (aldehyde dehydrogenase 1 family member L1): treatment, ISO PMID:30223280
- ALDH8A1: EXP from CTD PMID:27989131
- APOC3: ISO PMID:17201892
- APOE: IEP PMID:19055369
- ARG1: ISO PMID:15916970
- ASL: IAGP from ClinVar PMID:11747432
- ATP8B1: IAGP from ClinVar; IAGP from ClinVar PMID:25741868
- BCAT1: EXP from CTD PMID:27989131
- BEX4 (brain expressed X-linked 4): EXP from CTD PMID:27989131
- BLVRA: EXP from CTD PMID:18706437
- BMAL1: ISO PMID:21757639
- BTG3: EXP from CTD PMID:27989131
- CADPS2: EXP from CTD PMID:26881866
- CAT: EXP from CTD PMID:27989131; ISO PMID:21339256
- CCL7: EXP from CTD PMID:21224055
- CD14: ISO PMID:22511970
- CD44: ISO PMID:16804311
- CFHR5 (complement factor H related 5): EXP from CTD PMID:27989131
- CFTR: ISO PMID:15605366
- CLOCK: ISO PMID:21757639
- CNR1: EXP from CTD PMID:26884397
- CNR2 (cannabinoid receptor 2): EXP from CTD PMID:26884397
- COL1A1: ISO PMID:22094456; ISO PMID:22824087 | treatment, ISO PMID:21274875
- COL6A1: IAGP from ClinVar PMID:25741868
- CP: IEP PMID:29523470
- CXCL10: IEP PMID:30507970
- CXCL2: EXP from CTD PMID:21224055
- CXCL8: EXP from CTD PMID:21224055
- CYP1A2: EXP from CTD PMID:27565560
- CYP27A1: EXP from CTD PMID:15795599
- CYP2B6: ISO from CTD PMID:22461449
- CYP3A4: disease progression, ISO PMID:29204052
- CYP7A1: EXP from CTD PMID:22461449 | treatment, ISO PMID:29655695
- CYP7B1: EXP from CTD PMID:9802883
- CYP8B1: EXP from CTD PMID:22461449
- DGAT2: EXP from CTD PMID:27989131
- DGUOK: IAGP from ClinVar PMID:25741868
- DNAH9: IAGP from ClinVar PMID:25741868
- DNAJB9: EXP from CTD PMID:26881866
- DNAJC12: EXP from CTD PMID:26881866
- EGR1: EXP from CTD PMID:21224055
- EHHADH: IAGP from ClinVar PMID:25741868
- ENG: ISO PMID:21146604
- EP300: IAGP from ClinVar PMID:25741868
- ERCC6: IAGP from ClinVar PMID:18628313
- ERLEC1: EXP from CTD PMID:26881866
- F2RL3: EXP from CTD PMID:20974703
- FGA: EXP from CTD PMID:20974703
- G6PD: ISO PMID:18802767
- GHR: ISO PMID:15604202
- GSTM1 (glutathione S-transferase mu 1): treatment, ISO PMID:25932098
- GSTP1: treatment, ISO PMID:23960717
- GTPBP2: EXP from CTD PMID:27989131
- HACL1: EXP from CTD PMID:26881866
- HAO2: EXP from CTD PMID:27989131
- HFE: IAGP from ClinVar PMID:25741868
- HJV: EXP from CTD PMID:27989131
- HOGA1: EXP from CTD PMID:27989131
- HP: ISO PMID:12940443
- HSD3B7 (hydroxy-delta-5-steroid dehydrogenase, 3 beta- and steroid delta-isomerase 7): EXP from CTD PMID:25526675
- ICAM1: EXP from CTD PMID:21224055
- ID1 (inhibitor of DNA binding 1): ISO PMID:16628634
- ID4: EXP from CTD PMID:27989131
- IGF1: EXP from CTD PMID:12826230; ISO PMID:18607346
- IL1A: ISO PMID:19535096
- IL2: treatment, ISO PMID:29698570
- IL4: ISO PMID:20031157
- IL6: EXP from CTD PMID:22461449
- INVS: ISO PMID:10421642
- JAG1: IAGP from ClinVar PMID:11139247; IAGP from ClinVar PMID:25741868
- KANK1: EXP from CTD PMID:27989131
- KIF1A: IAGP from ClinVar PMID:25741868
- KMT2B: ISO PMID:21330447
- LAMP2 (lysosome associated membrane protein 2): ISO PMID:28124283
- LY96: EXP from CTD PMID:27989131
- MAOB: ISO PMID:18802767
- MAPK13: EXP from CTD PMID:20626112
- MAPK14: EXP from CTD PMID:20626112
- MBOAT1: EXP from CTD PMID:27989131
- MC2R: IAGP from ClinVar PMID:25741868
- MIR130B: EXP from CTD PMID:22363424
- MIR143: EXP from CTD PMID:30125006
- MIR185 (microRNA 185): EXP from CTD PMID:22363424
- MIR190A: EXP from CTD PMID:22363424
- MIR218-1: EXP from CTD PMID:22363424
- MIR24-1 (microRNA 24-1): EXP from CTD PMID:22363424
- MIR27B: EXP from CTD PMID:22363424
- MIR337: EXP from CTD PMID:22363424
- MIR361: EXP from CTD PMID:22363424
- MIR377: EXP from CTD PMID:22363424
- MIR411: EXP from CTD PMID:22363424
- MIR875: EXP from CTD PMID:22363424
- MIR99A: EXP from CTD PMID:22363424
- MIRLET7B: EXP from CTD PMID:22363424
- MIRLET7I: EXP from CTD PMID:22363424
- MMP2: treatment, ISO PMID:21274875
- MPV17: IAGP from ClinVar PMID:25741868
- NFE2L2: EXP from CTD PMID:20977460
- NFXL1: EXP from CTD PMID:26881866
- NIBAN1: EXP from CTD PMID:27989131
- NOS2: EXP from CTD PMID:12612912
- NOS3: ISO PMID:11352814
- NOTCH1: IAGP from ClinVar PMID:16025100; IAGP from ClinVar PMID:25741868
- NOTCH2: IAGP from ClinVar PMID:25741868
- NPL: EXP from CTD PMID:27989131
- NQO1: EXP from CTD PMID:22461449 | treatment, ISO PMID:28337145
- NR1D1: ISO PMID:24497272
- NR1H2: EXP from CTD PMID:17256725
- NR1H3: EXP from CTD PMID:17256725
- NR1H4: EXP from CTD PMID:22461449; ISO PMID:30077711 | severity, ISO PMID:12949728 | treatment, ISO PMID:27090119; ISO PMID:29235094; ISO PMID:30061734; 1 more
- NR1I2: disease progression, ISO PMID:29204052
- NR1I3: disease progression, ISO PMID:29204052
- NSD2: IAGP from ClinVar PMID:23823660
- OGT: IAGP from ClinVar PMID:25741868
- OPA1: IAGP from ClinVar PMID:25741868
- OTC: ISO PMID:15916970
- PAN2 (poly(A) specific ribonuclease subunit PAN2): EXP from CTD PMID:26881866
- PDGFB: ISO PMID:10424289
- PDYN: EXP from CTD PMID:16919318
- PGCKA1 (PDCD10 and GCKIII kinases associated 1): EXP from CTD PMID:27989131
- POMC: EXP from CTD PMID:3421781
- PON1: EXP from CTD PMID:27989131
- PRKAA1: treatment, ISO PMID:27090119
- PTEN: IAGP from ClinVar PMID:25741868
- PYGM: ISO PMID:11804660
- RDX: EXP from CTD PMID:17681005
- REEP5 (receptor accessory protein 5): EXP from CTD PMID:26881866
- RELA: EXP from CTD PMID:20626112
- RFLNB (refilin B): EXP from CTD PMID:27989131
- SC5D: IAGP from ClinVar PMID:25741868
- SERPINA1: EXP from CTD PMID:4117022
- SERPINA5: EXP from CTD PMID:27989131
- SERPINE1: EXP from CTD PMID:21224055
- SLC10A1: IAGP from ClinVar PMID:24867799 | treatment, ISO PMID:27090119; ISO PMID:29655695
- SLC10A7: EXP from CTD PMID:26881866
- SLC16A2: EXP from CTD PMID:27989131
- SLC23A1: EXP from CTD PMID:18706437
- SLC23A2: EXP from CTD PMID:18706437
- SLC30A10: EXP from CTD PMID:27989131
- SLC51A: EXP from CTD PMID:16423920
- SLC51B: EXP from CTD PMID:16423920
- SLCO1A2: treatment, ISO PMID:27090119
- SLCO1B1: ISO PMID:17916651
- SLCO1B3: ISO PMID:17916651
- SMC1A: IAGP from ClinVar PMID:25741868
- SNAI1: EXP from CTD PMID:21224055
- SORL1: EXP from CTD PMID:26881866
- SORT1: EXP from CTD PMID:28453831
- SOX5: IAGP from ClinVar
- SPINT1: ISO PMID:21898507
- SPINT2: ISO PMID:21898507
- SRP72: EXP from CTD PMID:26881866
- SULT2B1: EXP from CTD PMID:27052460
- TIMP1: ISO PMID:8707259
- TJP1: ISO PMID:18197414
- TLR2: EXP from CTD PMID:27989131
- TMED7: EXP from CTD PMID:26881866
- TMEM117: EXP from CTD PMID:26881866
- TNF: EXP from CTD PMID:20626112
- TRAJ18: EXP from CTD PMID:32987112
- UBA5: EXP from CTD PMID:26881866
- UGT1A1: treatment, ISO PMID:29867509
- USP53 (ubiquitin specific peptidase 53): IAGP from ClinVar PMID:25741868
- UTP4: IAGP PMID:12417987
- VCAM1: EXP from CTD PMID:21224055
- VIL1: EXP from CTD PMID:27989131
- VIPAS39 (VPS33B interacting protein, apical-basolateral polarity regulator, spe-39 homolog): IAGP from ClinVar PMID:20190753
- VPS33B: IAGP PMID:15052268
- WIPI1: EXP from CTD PMID:27989131
- WT1: IAGP from ClinVar PMID:25741868
- XDH: ISO PMID:10898233

Further genes annotated to more specific terms (182):
MIR223 BCS1L MPO KLF1 IL12RB2 SEMA7A KIF12 FOS HDAC3 SHH TYK2 IL1B ENTPD1 PSKH1 SLC22A2 MAF PCNA LBP STAT4 LTC4S VDR TLR4 PDE5A DAG1 CCN2
SELL FOXP3 ZC3H12A VPS50 MAPK1 RPS6KB1 SPTB CLEC16A NR3C1 HNF1A ABCG2 IL7R LOX CCL5 DENND1B GPT NR0B2 MMEL1 IFNG SLC4A1 UMPS UNC45A MSN RHOA CXCR5
SPIB DLK1 AKR1D1 NFKB1 MIR27A GPI COL3A1 IL18 EPB42 IL12B SPP1 ABCA1 DNASE1 LEPR HLA-DQA1 MMP13 UCP2 CYP2E1 TMEM67 MUC2 PTN ADD2 LBR ZFYVE19 PPARGC1A
SLC7A7 OFD1 HMOX1 MYO5B JAK2 ICAM3 KRT18 AP1S1 REN LOXL2 CD80 MYD88 MIR155 SLC4A2 FBN1 CDKN1A IL12A IGFBP1 GLI2 MAPK9 PDGFRB CD3D SPTA1 GJB1 SOD2
TLR9 HHIP CPEB1 ACOX2 IL10 CPEB4 TIMP2 MT-TS1 MAP3K14 IL12RB1 MMP3 CD68 CC2D2A HIF1A MIR145 GCH1 RPGRIP1L GJB2 HMGB1 MAFG MET ACTA2 MAPK8 CAD AMACR
DHODH CCL2 CDH5 CA1 LEP ADIPOQ MAP3K7 CFH CYGB CTLA4 HAMP LSR LGALS1 CXCL9 IRF5 ACE2 MAS1 HMGCS2 HMBS ROCK2 TNFRSF1A GGT1 SETD7 ANK1 CENPB
MED12 KEAP1 TJP2 JUN GALT IL17F KRT7 OPRM1 FAS MAPK3 CRH NUP62 ADM SZT2 CA2 TGFB1 IL10RA SLCO1C1 SOX17 TBX1 GYS2 MIR21 SLC22A1 MMP9 RNF213
UBD VEGFA AHI1 ABCD3 ENTPD2 NSA2 AQP4

Identifier: DOID:13580
Synonyms: bile duct obstruction; bile duct obstructions; bile occlusion; Biliary Stases; biliary stasis; cholestases
Parent terms: is a bile duct disease
Child terms with annotated genes: congenital bile acid synthesis defect (6); ARC syndrome (3); GRACILE syndrome (2); COACH syndrome (5); obstructive jaundice (29); biliary atresia (21); extrahepatic cholestasis (51); intrahepatic cholestasis (145); Aagenaes syndrome (1); NEURODEVELOPMENTAL DISORDER WITH MICROCEPHALY, SEIZURES, AND NEONATAL CHOLESTASIS (1); Hardikar Syndrome (1); Osteootohepatoenteric Syndrome (1)
